microRNA set: GO0045943 positive regulation of transcription from rna polymerase i promoter
Species: Homo sapiens
Database: miEAA, miRWalk GO mature

microRNAs (27):
hsa-miR-326, hsa-miR-17-5p, hsa-miR-548d-3p, hsa-miR-199b-5p, hsa-miR-18a-3p, hsa-miR-125a-5p, hsa-miR-335-5p, hsa-miR-124-3p, hsa-miR-20a-5p, hsa-miR-205-5p, hsa-miR-484, hsa-miR-193b-3p, hsa-miR-21-5p, hsa-miR-1229-3p, hsa-miR-1-3p, hsa-miR-331-3p, hsa-let-7b-5p, hsa-miR-744-5p, hsa-miR-10a-5p, hsa-miR-328-3p, hsa-miR-760, hsa-miR-26a-5p, hsa-miR-23b-3p, hsa-miR-559, hsa-miR-125b-5p,
hsa-miR-199a-5p, hsa-miR-30a-5p
